Organism: Homo sapiens
Source: ChEA3, GTEx co-expression library
Content: the 300 genes whose expression follows the factor's most closely across GTEx samples

Co-expressed genes (300):
ZKSCAN5, ZKSCAN2, THAP1, ZNF614, ERCC4, ZNF879, ARL14EP, ZIK1, MTNAP1, GSPT2, BAZ1B, MED1, ICE1, RAD1, HCG11, TRMT5, USP34, ZNF132, ZNF501, GEMIN6, RNF6, ASXL2, ZBTB38, LRIF1, MSANTD4,
DNAJC14, SENP8, SMG8, C10orf88, OBI1, MOCS3, GGPS1, KPNB1, MORC2, ZBED8L, KIAA1586, LINC00452, FERRY3, CUL2, ZNF583, TSLIG3A, CENPBD1P, PHAX, DNAJC21, THUMPD3, KLHL11, LRP12, DPH3, TRMT1L, COA7,
ZSCAN20, YTHDF3, SBNO1, NAA30, GTF2E1, ZNF582, LINC00662, TWNK, ZNF569, ZNF35, AK6, WDCP, MKRN2, G3BP2, MAP10, CBLL1, FSIP1, TOPORS, ZNF578, ESCO1, USP9X, CUL1, UBFD1, MRPL36, ZNF542P,
PEX12, ZNF570, RPAP3, TIGAR, CCDC127, ZNF420, MBD5, IGF2BP1, NSMCE3, CDC42EP3, CSDE1, TRIP12, TLK2, ZNF134, ZBTB6, CWC27, ZNF197, ZNF623, LCMT2, ZNF555, RIOK2, RTL6, ZSCAN21, SHQ1, PMS1,
CHAMP1, QNG1, ULBP1, MAD2L1BP, IFT70A, VPS37A, TAF7, RHBDD1, SACS, HYLS1, TAF5, PARS2, MSL3B, RBM18, ZNF790, LLPH, DNAAF10, METTL13, ZNF221, ZNF547, NECTIN3, RDH14, FBXO30, POLR2D, ANKRD27,
ZSCAN29, WDR82, ABCF2, TSPYL5, ZRANB1, EIF4G2, ZBTB39, ZNF239, PCDHGA11, MGA, ZNF585B, UPF2, MTOR, MAP3K20, TFAM, PLAC1, ELAVL1, YAE1, OPA3, TIGD7, NKAPL, SMARCA5, ZMYM4, CTR9, PCDHGB8P,
ZNF354C, KPNA3, PRKDC, UBE3A, SNAPC1, GLYR1, HSPA4, TSR1, ZNF772, CGRRF1, POMK, PHF20, IPO11, SAE1, MED7, EIF2AK4, SYNJ2BP, SDAD1P1, MRPS17, ZNF112, FAM222B, CLOCK, ZNF677, DCAF10, PIP5K1A,
TMEM185B, POLR2B, ZNF829, MAPKAP1, AKIRIN1, RBBP6, DNAJA2, RPL26L1, RNF20, KBTBD4, TFDP2, GTF2H1, ZFP82, UBE3C, MTRFR, POPDC1, CPSF2, CCT7, TRIM32, ZFP91, ZNF79, EMC1, NEK9, TNPO1, WBP4,
CHCHD4, POLR1A, SMCR8, MCMDC2, KLHL27, ASNSD1, PURA, E2F6, EIF2S1, ZNF71, ZNF567, LUADT1, TBK1, SPRTN, IGF2R, GLMN, EXOC5, MTMR9, RNF34, TASOR2, CCNJ, UTP23, GID4, POLR3D, ZNF281,
UFSP1, TIMM22, GIN1, ZNF407, MFAP1, DCBLD2, ZNF225, C11orf68, ZC3HC1, NAA35, PGAP3, TRIM44, SHOC2, C7orf25, TIPRL, ADO, ZNF502, ZNF233, POLR1B, PTCD1, ZBTB12, C8orf88, REV3L, ZNF280C, LINC00449,
MIEF1, PGBD4, RIC8A, TNFSF4, ZNF527, ACTR8, ZNF585A, ZNF322, JRK, LZIC, NSD1, TMX4, ZSCAN12, ZNF106, WDR12, ASB7, PLEKHG3, ZNF778, ZNF507, CNOT7, NAA15, IPO7, NANP, FBXO11, KPNA6,
CDKL3, VMA22, KPNA4, RAD21, BLTP2, RNF216, ADNP, SCML2, ZNF597, CALU, ARIH2, ZNF222, MTX3, TRMT6, SETD2, CKAP5, SLC38A1, RPP38, EIF4G3, DPF2, BBX, HAUS6, URB2, ENOX1, THAP9

Transcription factor: ZNF518B (zinc finger protein 518B)
